Organism: Candida tropicalis MYA-3404
Source: Gene Ontology annotations
Aspect: biological process
Evidence codes: IEA electronic annotation

Genes annotated directly (3):
- CTRG_05630 (beta-mannosyltransferase): acts upstream of or within, IEA
- BMT4 (Bmt4p): acts upstream of or within, IEA
- BMT3 (Bmt3p): acts upstream of or within, IEA

GO term: beta-1,2-oligomannoside metabolic process
The chemical reactions and pathways involving beta-1,2-linked oligomannosides, which are found in fungal cell wall phosphopeptidomannan and phospholipomannan.
Identifier: GO:0070135
Synonyms: beta-1,2-oligomannoside metabolism
Parent terms: is a mannan metabolic process
Child terms with annotated genes: beta-1,2-oligomannoside biosynthetic process (2)
